catecholamine transport
Homo sapiens, Harmonizome dataset GO Biological Process Annotations 2023

The directed movement of catecholamines, a group of physiologically important biogenic amines that possess a catechol (3,4-dihydroxyphenyl) nucleus and are derivatives of 3,4-dihydroxyphenylethylamine. (Gene Ontology, GO_0051937)

Link: http://amigo.geneontology.org/amigo/term/GO_0051937
Set type: biological process
Association: gene-biological process associations from curated gene annotations
Measurement: association by literature curation

Genes (8):
SLC18A2 SLC22A1 SLC22A2 SLC22A3 SLC29A3 SLC29A4 SLC6A2 SLC6A3
